Disease: Gastroesophageal reflux disease
Species: Homo sapiens
Database: DisGeNET, curated associations
UMLS: C0017168
Class: Disease or Syndrome

Associated genes (4):
- CXCL8 (C-X-C motif chemokine ligand 8): score 0.36; CTD; 2 papers
- PTGS2 (prostaglandin-endoperoxide synthase 2): score 0.35; CTD; 1 papers
- ABAT (4-aminobutyrate aminotransferase): score 0.31; CTD; 1 papers
- TAC1 (tachykinin precursor 1): score 0.31; CTD; 1 papers
